Organism: Canis lupus familiaris
Source: Gene Ontology annotations
Aspect: molecular function
Evidence codes: IBA biological aspect of ancestor; IEA electronic annotation; IMP mutant phenotype; ISS sequence or structural similarity

Genes annotated directly (1):
- SRP54 (signal recognition particle 54): enables, IMP PMID:16469117; ISS; IBA; IEA

Genes annotated directly: enables, IEA (7):
A0A8I3NZ58, A0A8I3PB37, A0A8I3RQW3, LOC102151683, LOC102155595, SRP14, SRP68

GO term: endoplasmic reticulum signal sequence receptor activity
Binding to an endoplasmic reticulum signal peptide, a short stretch of amino acids found in a protein that acts as a signal to localize the protein to the endoplasmic reticulum.
Identifier: GO:0030942
Synonyms: ER signal peptide binding
Parent terms: is a signal sequence receptor activity
